CTP biosynthetic process
Drosophila melanogaster, Gene Ontology annotations

The chemical reactions and pathways resulting in the formation of CTP, cytidine 5'-triphosphate.

Identifier: GO:0006241
Synonyms: CTP anabolism; CTP biosynthesis; CTP formation; CTP synthesis
Parent terms: is a nucleoside triphosphate biosynthetic process; is a pyrimidine ribonucleoside triphosphate biosynthetic process; is a pyrimidine ribonucleotide biosynthetic process; is a CTP metabolic process
Child terms with annotated genes: 'de novo' CTP biosynthetic process (1); CTP salvage (2)
Aspect: biological process
Evidence codes: IBA biological aspect of ancestor; IDA direct assay; IEA electronic annotation; IMP mutant phenotype; ISS sequence or structural similarity; TAS traceable author statement

Genes annotated directly (5):
- nmdyn-D6 (nmdyn-D6): involved in, IEA
- Ack (Activated Cdc42 kinase): involved in, IMP (occurs in invertebrate nurse cell) PMID:25223282
- nmdyn-D7 (nmdyn-D7): involved in, IEA
- Ctps (CTP synthase): involved in, IMP PMID:25223282; IDA PMID:31902586; IEA; ISS; 1 more
- awd (abnormal wing discs): involved in, TAS PMID:7669763; IEA

Further genes annotated to more specific terms (2):
Uck, l(2)k01209
